GW769076X
Homo sapiens, Probes & Drugs

Targets (4):
- DDR1 (discoidin domain receptor tyrosine kinase 1): inhibitor; biochemical pActivity 6.24
- MAPK11 (mitogen-activated protein kinase 11): inhibitor; biochemical pActivity 6.25
- MAPK14 (mitogen-activated protein kinase 14): inhibitor; biochemical pActivity 6.85
- MAPKAPK2 (MAPK activated protein kinase 2): inhibitor; biochemical pActivity 6.6
